# U12-type precatalytic spliceosome

Organism: Sus scrofa
Source: Gene Ontology annotations
Aspect: cellular component
Evidence codes: IEA electronic annotation

A spliceosomal complex that is formed by the recruitment of the preassembled U4atac/U6atac.U5 tri-snRNP to the U12-type prespliceosome. Although all 5 snRNPs are present, the precatalytic spliceosome is catalytically inactive. The precatalytic spliceosome includes many proteins in addition to those found in the U11, U12 and U4atac/U6atac.U5 snRNPs.

Genes annotated directly: part of, IEA (29):
- CENATAC (centrosomal AT-AC splicing factor)
- DDX23 (DEAD-box helicase 23)
- EFTUD2 (elongation factor Tu GTP binding domain containing 2)
- LOC100624586 (small nuclear ribonucleoprotein-associated protein B)
- LOC100738508 (thioredoxin-like protein 4B)
- PDCD7 (programmed cell death 7)
- PHF5A (PHD finger protein 5A)
- PRP4K (pre-mRNA processing factor kinase PRP4K)
- PRPF3 (pre-mRNA processing factor 3)
- PRPF31 (pre-mRNA processing factor 31)
- PRPF4 (pre-mRNA splicing tri-snRNP complex factor PRPF4)
- PRPF6 (pre-mRNA processing factor 6)
- PRPF8 (pre-mRNA processing factor 8)
- SART1 (spliceosome associated factor 1, recruiter of U4/U6.U5 tri-snRNP)
- SCNM1 (sodium channel modifier 1)
- SF3B2 (splicing factor 3b subunit 2)
- SF3B3 (splicing factor 3b subunit 3)
- SF3B4 (splicing factor 3b subunit 4)
- SF3B5 (splicing factor 3b subunit 5)
- SF3B6 (splicing factor 3b subunit 6)
- SNRNP35 (small nuclear ribonucleoprotein U11/U12 subunit 35)
- SNRNP40 (small nuclear ribonucleoprotein U5 subunit 40)
- SNRNP48 (small nuclear ribonucleoprotein U11/U12 subunit 48)
- SNRPD1 (small nuclear ribonucleoprotein D1 polypeptide)
- SNRPE (small nuclear ribonucleoprotein polypeptide E)
- SNRPF (small nuclear ribonucleoprotein polypeptide F)
- SNRPG (small nuclear ribonucleoprotein polypeptide G)
- USP39 (ubiquitin specific peptidase 39)
- ZMAT5 (zinc finger matrin-type 5)

Identifier: GO:0071016
Synonyms: minor precatalytic spliceosome
Parent terms: is a U12-type spliceosomal complex; is a precatalytic spliceosome
